# regulation of cardiac muscle tissue development

Organism: Mus musculus
Source: Gene Ontology annotations
Aspect: biological process
Evidence codes: IMP mutant phenotype

Any process that modulates the frequency, rate or extent of cardiac muscle tissue development.

Genes annotated directly (1):
- Jph2 (junctophilin 2): involved in, IMP PMID:10949023

Further genes annotated to more specific terms (4):
Creb1, Erbb3, Fgf3, Fgf8

Identifier: GO:0055024
Synonyms: regulation of heart muscle development
Parent terms: is a regulation of striated muscle tissue development
Regulates: regulates cardiac muscle tissue development
Child terms with annotated genes: positive regulation of cardiac muscle tissue development (2); negative regulation of cardiac muscle tissue development (2)
